PD081580
Homo sapiens, Probes & Drugs

Targets (4):
- KDR (kinase insert domain receptor): biochemical pActivity 9.22
- LCK (LCK proto-oncogene, Src family tyrosine kinase): biochemical pActivity 7.68
- MET (MET proto-oncogene, receptor tyrosine kinase): biochemical pActivity 6.8
- TEK (TEK receptor tyrosine kinase): biochemical pActivity 6.54
